FEN1
Homo sapiens, miEAA, miRTarBase mature

microRNAs (39):
- hsa-let-7b-5p
- hsa-miR-1200
- hsa-miR-1229-3p
- hsa-miR-1253
- hsa-miR-140-5p
- hsa-miR-183-5p
- hsa-miR-192-5p
- hsa-miR-193b-3p
- hsa-miR-2114-3p
- hsa-miR-215-5p
- hsa-miR-24-3p
- hsa-miR-3074-5p
- hsa-miR-324-3p
- hsa-miR-34a-5p
- hsa-miR-378a-5p
- hsa-miR-4251
- hsa-miR-4293
- hsa-miR-4324
- hsa-miR-4795-5p
- hsa-miR-5087
- hsa-miR-544b
- hsa-miR-548av-3p
- hsa-miR-548av-5p
- hsa-miR-548g-3p
- hsa-miR-548k
- hsa-miR-548n
- hsa-miR-610
- hsa-miR-6124
- hsa-miR-628-5p
- hsa-miR-651-3p
- hsa-miR-6719-3p
- hsa-miR-6770-5p
- hsa-miR-6800-3p
- hsa-miR-6807-5p
- hsa-miR-6823-3p
- hsa-miR-7152-5p
- hsa-miR-8054
- hsa-miR-8055
- hsa-miR-885-5p
